# GOBP_REGULATION_OF_PROTEIN_FOLDING

Organism: Homo sapiens
Source: MSigDB 2026.2.Hs, GO biological process

regulation of protein folding

Members (12):
- DNAJB1 (DnaJ heat shock protein family (Hsp40) member B1)
- NAA10 (N-alpha-acetyltransferase 10, NatA catalytic subunit)
- METTL21A (methyltransferase 21A, HSPA lysine)
- GRN (granulin precursor)
- HDAC4 (histone deacetylase 4)
- PDCL3 (phosducin like 3)
- BAG5 (BAG cochaperone 5)
- DNAJB2 (DnaJ heat shock protein family (Hsp40) member B2)
- SNRNP70 (small nuclear ribonucleoprotein U1 subunit 70)
- HSPA5 (heat shock protein family A (Hsp70) member 5)
- POFUT2 (protein O-fucosyltransferase 2)
- PDCD5 (programmed cell death 5)

Exact source: GO:1903332
